# l02

Organism: Homo sapiens
Source: Harmonizome dataset GeneRIF Biological Term Annotations
Set type: biological term
Association: gene-biological term associations from literature-supported statements describing functions of genes
Measurement: association by literature curation

Genes (17):
- FAS (Fas cell surface death receptor)
- FGL1 (fibrinogen like 1)
- FOS (Fos proto-oncogene, AP-1 transcription factor subunit)
- GSK3B (glycogen synthase kinase 3 beta)
- HIF1A (hypoxia inducible factor 1 subunit alpha)
- JUN (Jun proto-oncogene, AP-1 transcription factor subunit)
- KLRK1 (killer cell lectin like receptor K1)
- MIR124-1 (microRNA 124-1)
- MIR18A (microRNA 18a)
- MIR494 (microRNA 494)
- NR1H4 (nuclear receptor subfamily 1 group H member 4)
- PIM2 (Pim-2 proto-oncogene, serine/threonine kinase)
- POLH (DNA polymerase eta)
- RAB38 (RAB38, member RAS oncogene family)
- RAD18 (RAD18 E3 ubiquitin protein ligase)
- SREBF1 (sterol regulatory element binding transcription factor 1)
- UBE2B (ubiquitin conjugating enzyme E2 B)
